GO term: diaminopimelate epimerase activity
Species: Arabidopsis thaliana
Database: Gene Ontology annotations
Description: Catalysis of the reaction: LL-2,6-diaminopimelate = meso-2,6-diaminopimelate.
Identifier: GO:0008837
Parent terms: is a amino-acid racemase activity
Aspect: molecular function
Evidence codes: IBA biological aspect of ancestor; IEA electronic annotation

Genes annotated directly (1):
- AT3G53580 (diaminopimelate epimerase family protein): enables, IEA; IBA
